Gene list: catalytic step 2 spliceosome
Species: Homo sapiens
Database: Harmonizome dataset GO Cellular Component Annotations 2015
Description: A spliceosomal complex that contains three snRNPs, including U5, bound to a splicing intermediate in which the first catalytic cleavage of the 5' splice site has occurred. The precise subunit composition differs significantly from that of the catalytic step 1, or activated, spliceosome, and includes many proteins in addition to those found in the associated snRNPs. (Gene Ontology, GO_0071013)
Link: http://amigo.geneontology.org/amigo/term/GO:0071013
Set type: cellular component

Genes (79):
SNRPE, HNRNPF, TFIP11, HNRNPA3, CACTIN, HNRNPR, SART1, HNRNPC, FRG1, DHX35, CDC40, PNN, SYNCRIP, SNRPB2, PPIL1, SYF2, LSM2, SNRPA1, CWC22, XAB2, DDX41, ZCCHC8, PRPF8, HNRNPA2B1, EIF4A3,
CRNKL1, PABPC1, ESS2, CWC15, RBMX, SNRPD1, SRRM2, CDC5L, SNRPF, MTREX, SNRPD3, CWC27, HNRNPU, SF3B1, SF3A2, SF3B3, PRPF6, DHX8, HNRNPH1, PLRG1, SNRNP200, MAGOH, PPIL3, DDX5, HNRNPM,
LSM3, RBM8A, SF3A3, SNW1, HNRNPK, PPIE, DHX38, SRSF1, ALYREF, SF3B2, SLU7, PPWD1, MAGOHB, RBM22, SNRPB, DDX23, RALY, SRRM1, AQR, SNRPD2, SF3A1, WDR83, SNRPG, HNRNPA1, PRP4K,
SNRNP40, EFTUD2, GPATCH1, PRPF19
